Gene list: TG(16:1(9Z)/22:6(4Z,7Z,10Z,13Z,16Z,19Z)/20:2n6)
Species: Homo sapiens
Database: Harmonizome dataset HMDB Metabolites of Enzymes
Link: http://www.hmdb.ca/metabolites/HMDB49038
Set type: metabolite
Association: protein-metabolite associations by manual literature curation
Measurement: association by literature curation

Genes (34):
- APOA1 (apolipoprotein A1)
- APOA4 (apolipoprotein A4)
- APOA5 (apolipoprotein A5)
- APOB (apolipoprotein B)
- APOC3 (apolipoprotein C3)
- APOE (apolipoprotein E)
- CD36 (CD36 molecule (CD36 blood group))
- CEL (carboxyl ester lipase)
- CES1 (carboxylesterase 1)
- CETP (cholesteryl ester transfer protein)
- CPT1A (carnitine palmitoyltransferase 1A)
- CPT1B (carnitine palmitoyltransferase 1B)
- CPT2 (carnitine palmitoyltransferase 2)
- DGAT1 (diacylglycerol O-acyltransferase 1)
- DGAT2 (diacylglycerol O-acyltransferase 2)
- LIPA (lipase A, lysosomal acid type)
- LIPC (lipase C, hepatic type)
- LIPE (lipase E, hormone sensitive type)
- LIPF (lipase F, gastric type)
- LIPG (lipase G, endothelial type)
- LPL (lipoprotein lipase)
- MGLL (monoglyceride lipase)
- MOGAT1 (monoacylglycerol O-acyltransferase 1)
- MOGAT2 (monoacylglycerol O-acyltransferase 2)
- MOGAT3 (monoacylglycerol O-acyltransferase 3)
- MTTP (microsomal triglyceride transfer protein)
- P4HB (prolyl 4-hydroxylase subunit beta)
- PLB1 (phospholipase B1)
- PNLIP (pancreatic lipase)
- PNLIPRP1 (pancreatic lipase related protein 1)
- PNLIPRP2 (pancreatic lipase related protein 2 (gene/pseudogene))
- PNPLA3 (patatin like domain 3, 1-acylglycerol-3-phosphate O-acyltransferase)
- PNPLA4 (patatin like domain 4, phospholipase and triacylglycerol lipase)
- SLC27A1 (solute carrier family 27 member 1)
